Organism: Schizosaccharomyces pombe
Source: PomBase single-locus phenotype annotations

Genes whose perturbation gives this phenotype (5):
- arf6 (ADP-ribosylation factor-like protein Arf6): arf6-Q75L-mNG (amino_acid_mutation, Not assayed or wild type, microscopy) PMID:34958661
- mid1 (anillin-related medial ring protein Mid1): mid1-NLS* (amino_acid_mutation, Overexpression, microscopy) PMID:15572668
- myo2 (myosin II heavy chain myo2): myo2-Ct (partial_amino_acid_deletion, Not assayed or wild type, microscopy) PMID:15184401
- rng2 (IQ motif containing GTPase activating protein): rng2-pdeltaIQ (partial_amino_acid_deletion, Not assayed or wild type, cell growth assay) PMID:23615450
- cdr2 (serine/threonine protein kinase Cdr2): cdr2+ (wild_type, Overexpression, microscopy) PMID:36574843

Phenotype: normal protein localization to medial cortical node during mitotic interphase
A cell phenotype observed in the vegetative growth phase of the life cycle in which the localization of a protein to the medial cortical nodes is normal (i.e. indistinguishable from wild type) during interphase of the mitotic cell cycle.
Identifier: FYPO:0007133
Synonyms: normal protein localisation to medial cortical node during mitotic interphase; normal protein localization to cortical medial dot during mitotic interphase; normal protein localization to cytokinetic nodes during mitotic interphase; normal protein localization to medial cortical node during mitotic interphase during vegetative growth; normal protein localization to medial cortical nodes during mitotic interphase
Parent terms: is a normal protein localization to medial cortical node
